# USP2

Organism: Homo sapiens
Source: miEAA, miRTarBase mature

microRNAs (11):
- hsa-miR-6124
- hsa-miR-6501-3p
- hsa-miR-493-5p
- hsa-let-7f-5p
- hsa-miR-9500
- hsa-miR-4668-5p
- hsa-miR-8089
- hsa-miR-2110
- hsa-miR-4700-5p
- hsa-miR-4667-5p
- hsa-miR-877-5p
